Phenotype: muscle cell of abdominal 5 dorsal oblique muscle 1
Species: Drosophila melanogaster
Database: FlyBase phenotype annotations (phenotypic class, or the anatomical structure affected)
Description: Any muscle cell (FBbt:00005074) that is part of some abdominal 5 dorsal oblique muscle 1 (FBbt:00058639).
Identifier: FBbt:00000829
Synonyms: A5 DO1 cell
Parent terms: is a muscle cell of A1-7 dorsal oblique muscle 1; is a abdominal 5 dorsal oblique muscle cell; part of abdominal 5 dorsal oblique muscle 1

Genes whose perturbation gives this phenotype (3):
- insc (inscuteable): insc<P49> PMID:9450926
- Dr (Drop): Dr<Δ68> PMID:9486795
- numb (numb): numb<1> PMID:9450926; numb<unspecified> PMID:9739121; numb<S52F> PMID:16139215; 2 more
